GO term: regulation of axon regeneration
Species: Drosophila melanogaster
Database: Gene Ontology annotations
Description: Any process that modulates the frequency, rate or extent of axon regeneration.
Identifier: GO:0048679
Parent terms: is a regulation of response to external stimulus; is a regulation of neuron projection regeneration; is a regulation of response to wounding
Regulates: regulates axon regeneration
Child terms with annotated genes: positive regulation of axon regeneration (10); negative regulation of axon regeneration (3)
Aspect: biological process
Evidence codes: IMP mutant phenotype

Genes annotated directly (1):
- Xbp1 (X box binding protein-1): involved in, IMP PMID:31919191

Further genes annotated to more specific terms (13):
- ringer (ringmaker)
- spict (spichthyin)
- spas (spastin)
- Rtca (RNA 3'-terminal phosphate cyclase)
- HDAC6 (Histone deacetylase 6)
- Imp (IGF-II mRNA-binding protein)
- Seipin (seipin)
- chic (chickadee)
- futsch (futsch)
- atl (atlastin)
- Pten (Phosphatase and tensin homolog)
- Archease (archease)
- Akt (Akt kinase)
